# Regulation of Protein Localization to Cell Periphery (GO:1904375)

Organism: Homo sapiens
Source: Enrichr library GO Biological Process 2026
Set type: genes annotated to a Gene Ontology biological process
Resource: http://www.geneontology.org/

Genes (27):
- SIRT6 (sirtuin 6)
- SNCA (synuclein alpha)
- CAMK2B (calcium/calmodulin dependent protein kinase II beta)
- ACTB (actin beta)
- GBP1 (guanylate binding protein 1)
- VAMP8 (vesicle associated membrane protein 8)
- VPS4A (vacuolar protein sorting 4 homolog A)
- EIF4G1 (eukaryotic translation initiation factor 4 gamma 1)
- SPTBN1 (spectrin beta, non-erythrocytic 1)
- ZDHHC2 (zDHHC palmitoyltransferase 2)
- ABCA2 (ATP binding cassette subfamily A member 2)
- PLK1 (polo like kinase 1)
- CLN3 (CLN3 lysosomal/endosomal transmembrane protein, battenin)
- LDLRAP1 (low density lipoprotein receptor adaptor protein 1)
- APPL1 (adaptor protein, phosphotyrosine interacting with PH domain and leucine zipper 1)
- CAMK2D (calcium/calmodulin dependent protein kinase II delta)
- STX8 (syntaxin 8)
- CAMK2G (calcium/calmodulin dependent protein kinase II gamma)
- CDK5 (cyclin dependent kinase 5)
- VPS35 (VPS35 retromer complex component)
- ZDHHC7 (zDHHC palmitoyltransferase 7)
- INS (insulin)
- MMP14 (matrix metallopeptidase 14)
- CAMK2A (calcium/calmodulin dependent protein kinase II alpha)
- STX7 (syntaxin 7)
- AR (androgen receptor)
- VTI1B (vesicle transport through interaction with t-SNAREs 1B)
